dopamine biosynthetic process
Danio rerio, Gene Ontology annotations

The chemical reactions and pathways resulting in the formation of dopamine, a catecholamine neurotransmitter and a metabolic precursor of noradrenaline and adrenaline.

Identifier: GO:0042416
Synonyms: dopamine anabolism; dopamine biosynthesis; dopamine formation; dopamine synthesis
Parent terms: is a dopamine metabolic process; is a catecholamine biosynthetic process
Child terms with annotated genes: dopamine biosynthetic process from tyrosine (2)
Aspect: biological process
Evidence codes: IEA electronic annotation; IMP mutant phenotype

Genes annotated directly (1):
- th2 (tyrosine hydroxylase 2): acts upstream of or within, IMP PMID:27539857 | involved in, IEA

Further genes annotated to more specific terms (1):
tyr
